# Skin Neoplasms

Organism: Homo sapiens
Source: Rat Genome Database disease ontology annotations
Further genes annotated only to more specific terms: 363
Evidence codes: EXP inferred from experiment; IAGP association of genotype and phenotype; IDA direct assay; IMP mutant phenotype; ISO sequence orthology

Tumors or cancer of the SKIN.

Genes annotated directly (72):
- CASP10 (caspase 10): EXP from CTD PMID:18563783
- PTCH1 (patched 1): EXP from CTD PMID:9581815
- XPA (XPA, DNA damage recognition and repair factor): EXP from CTD PMID:10755388
- LORICRIN (loricrin cornified envelope precursor protein): EXP from CTD PMID:18572023
- RELA (RELA proto-oncogene, NF-kB subunit): EXP from CTD PMID:23069812
- NOTCH3 (notch receptor 3): EXP from CTD PMID:27923803
- IVL (involucrin): EXP from CTD PMID:18572023
- TGFB1 (transforming growth factor beta 1): EXP from CTD PMID:8148055
- CSNK2A1 (casein kinase 2 alpha 1): EXP from CTD PMID:18572023
- NOTCH4 (notch receptor 4): EXP from CTD PMID:27923803
- CSF3 (colony stimulating factor 3): EXP from CTD PMID:9774950
- NPPC (natriuretic peptide C): EXP from CTD PMID:37352108
- CEBPA (CCAAT enhancer binding protein alpha): EXP from CTD PMID:21346772
- ERCC2 (ERCC excision repair 2, TFIIH core complex helicase subunit): EXP from CTD PMID:17050553
- NOTCH2 (notch receptor 2): EXP from CTD PMID:27923803
- GJB5 (gap junction protein beta 5): EXP from CTD PMID:7586191
- POT1 (protection of telomeres 1): EXP from CTD PMID:24686849
- CASP8 (caspase 8): EXP from CTD PMID:18563783
- TIMP3 (TIMP metallopeptidase inhibitor 3): EXP from CTD PMID:36499314
- IGF1R (insulin like growth factor 1 receptor): EXP from CTD PMID:10365914
- EPHX1 (epoxide hydrolase 1): EXP from CTD PMID:26295053
- ASIP (agouti signaling protein): EXP from CTD PMID:18488027
- CSNK2B (casein kinase 2 beta): EXP from CTD PMID:18572023
- STAT3 (signal transducer and activator of transcription 3): ISO PMID:18453544; ISO PMID:19137019
- KRT1 (keratin 1): EXP from CTD PMID:18572023
- VEGFA (vascular endothelial growth factor A): ISO PMID:15150105
- NPPA (natriuretic peptide A): EXP from CTD PMID:18004088
- GLI2 (GLI family zinc finger 2): EXP from CTD PMID:10700170
- TP53 (tumor protein p53): EXP from CTD PMID:12635827; IAGP PMID:21123835; ISO from CTD PMID:22009531
- HIF1A (hypoxia inducible factor 1 subunit alpha): EXP from CTD PMID:19276359
- NFE2L2 (NFE2 like bZIP transcription factor 2): EXP from CTD PMID:18572023
- CSNK2A2 (casein kinase 2 alpha 2): EXP from CTD PMID:18572023
- CYLD (CYLD lysine 63 deubiquitinase): susceptibility, IAGP PMID:10835629
- SP1 (Sp1 transcription factor): EXP from CTD PMID:22009531
- GJA1 (gap junction protein alpha 1): EXP from CTD PMID:7586191
- GJB2 (gap junction protein beta 2): EXP from CTD PMID:7586191
- MMP9 (matrix metallopeptidase 9): EXP from CTD PMID:18572023
- IL1A (interleukin 1 alpha): EXP from CTD PMID:8435107
- XRCC3 (X-ray repair cross complementing 3): EXP from CTD PMID:11059748
- NME2 (NME/NM23 nucleoside diphosphate kinase 2): ISO PMID:14623877
- NOTCH1 (notch receptor 1): EXP from CTD PMID:27923803
- PPARD (peroxisome proliferator activated receptor delta): EXP from CTD PMID:19748995
- GYPA (glycophorin A (MNS blood group)): EXP from CTD PMID:17029826
- NSD1 (nuclear receptor binding SET domain protein 1): ISO PMID:22832494
- PLCD1 (phospholipase C delta 1): ISO PMID:12805213
- AQP3 (aquaporin 3 (Gill blood group)): EXP from CTD PMID:21401805
- TYR (tyrosinase): EXP from CTD PMID:18488027
- HGF (hepatocyte growth factor): susceptibility, ISO PMID:10919643
- CDKN1A (cyclin dependent kinase inhibitor 1A): ISO PMID:9264409
- HCAR3 (hydroxycarboxylic acid receptor 3): EXP from CTD PMID:21655214
- KRT10 (keratin 10): EXP from CTD PMID:18572023
- HRAS (HRas proto-oncogene, GTPase): EXP from CTD PMID:15958052
- HCAR2 (hydroxycarboxylic acid receptor 2): EXP from CTD PMID:21655214
- CTNNB1 (catenin beta 1): ISO PMID:11517342
- PTEN (phosphatase and tensin homolog): ISO PMID:21771908
- KRT17 (keratin 17): EXP from CTD PMID:26168014
- PTGS2 (prostaglandin-endoperoxide synthase 2): EXP from CTD PMID:17499752
- IGF1 (insulin like growth factor 1): EXP from CTD PMID:24353828; IMP PMID:9135074
- GSTT1 (glutathione S-transferase theta 1): EXP from CTD PMID:26295053
- FLT1 (fms related receptor tyrosine kinase 1): EXP from CTD PMID:19718025
- ERBB4 (erb-b2 receptor tyrosine kinase 4): EXP from CTD PMID:19718025
- AIRE (autoimmune regulator): EXP from CTD PMID:26168014
- TGFBR1 (transforming growth factor beta receptor 1): EXP from CTD PMID:21358634
- AGER (advanced glycosylation end-product specific receptor): ISO PMID:18208974
- SMO (smoothened, frizzled class receptor): EXP from CTD PMID:9581815
- PTK2B (protein tyrosine kinase 2 beta): EXP from CTD PMID:19718025
- SOD2 (superoxide dismutase 2): EXP from CTD PMID:11507057; IDA PMID:15130280; ISO PMID:12032821 | disease progression, ISO PMID:22009531
- AKT1 (AKT serine/threonine kinase 1): EXP from CTD PMID:21351258
- ODC1 (ornithine decarboxylase 1): EXP from CTD PMID:2591024
- ANXA1 (annexin A1): ISO PMID:22782996
- MAP2K4 (mitogen-activated protein kinase kinase 4): treatment, ISO PMID:21378167
- CAT (catalase): disease progression, ISO PMID:1747937 | treatment, ISO PMID:21517247

Identifier: DOID:9004464
Synonyms: neoplasm of skin; skin neoplasm; tumor of the skin
Parent terms: is a skin disease; is a Neoplasms by Site
Child terms with annotated genes: Brooke-Spiegler syndrome (1); Fanconi-like syndrome (2); dermatopathia pigmentosa reticularis (1); large congenital melanocytic nevus (6); acanthoma (3); skin benign neoplasm (151); skin cancer (238); Becker Nevus Syndrome (1); Sclerotylosis (1); Palmoplantar Hyperkeratosis with Squamous Cell Carcinoma of Skin and Sex Reversal (1); Blue Rubber Bleb Nevus Syndrome (2); Hereditary Leiomyomatosis and Renal Cell Cancer (2); Familial Cutaneous Collagenoma (1); Sweat Gland Neoplasms (85)
